# Congenital Meningocele

Organism: Homo sapiens
Source: Enrichr library GeDiPNet 2023
Set type: genes associated with a disease
Resource: http://gedipnet.bicnirrh.res.in/

Genes (23):
LARGE1 MESP2 SC5D HES7 B3GALNT2 CEP290 WNT7A ZSWIM6 CSPP1 KIAA0586 RIPPLY2 TMEM216 POMT1 LFNG GMPPB FKRP FKTN POMT2 NOTCH3 POMGNT1 DLL3 VANGL1 PAX3
